Organism: Mus musculus
Source: Alliance of Genome Resources curated wild-type expression
Aspect: anatomical structure

Genes expressed here (11):
- Phox2a (paired-like homeobox 2a): (TS15, RNA in situ) PMID:8922421; (TS15, immunohistochemistry) PMID:9539123; 1 more
- App (amyloid beta precursor protein): (TS15, immunohistochemistry) PMID:8207383
- Nhlh1 (nescient helix loop helix 1): (TS14, RNA in situ) PMID:9539122
- Cdkn1a (cyclin dependent kinase inhibitor 1A): (TS15, immunohistochemistry) PMID:37345578; (TS17, immunohistochemistry) PMID:37345578
- Neurog1 (neurogenin 1): (TS14, RNA in situ) PMID:9539122; (TS15, RNA in situ) PMID:9539122
- Isl1 (ISL1 transcription factor, LIM/homeodomain): (TS15, immunohistochemistry) PMID:22102600
- Neurog2 (neurogenin 2): (TS14, RNA in situ) PMID:9539122; (TS14, RNA in situ) PMID:9539123; 5 more
- Dll1 (delta like canonical Notch ligand 1): (TS13, RNA in situ) PMID:9539122; (TS14, RNA in situ) PMID:9539122; 1 more
- Sox10 (SRY (sex determining region Y)-box 10): (TS15, RNA in situ) PMID:24315854
- Phox2b (paired-like homeobox 2b): (TS15, immunohistochemistry) PMID:22102600
- Neurod1 (neurogenic differentiation 1): (TS14, RNA in situ) PMID:9539122

Structure: geniculate placode
Identifier: EMAPA:36757
Parent terms: is a epibranchial placode
